FOXM1-MMB complex subunits
Homo sapiens, HGNC gene groups

References: PMID:37426130, PMID:34728711.

Identifier: HGNC group 2283
Child terms with annotated genes: MuvB complex subunits (5)

Members (1):
- FOXM1 (forkhead box M1)

Further genes annotated to more specific terms (5):
- LIN37 (lin-37 DREAM MuvB core complex component)
- LIN52 (lin-52 DREAM MuvB core complex component)
- LIN54 (lin-54 DREAM MuvB core complex component)
- LIN9 (lin-9 DREAM MuvB core complex component)
- RBBP4 (RB binding protein 4, chromatin remodeling factor)
